O-fucosylpeptide 3-beta-N-acetylglucosaminyltransferase activity
Homo sapiens, Gene Ontology annotations

Catalysis of the transfer of a beta-D-GlcNAc residue from UDP-D-GlcNAc to the fucose residue of a fucosylated protein acceptor.

Identifier: GO:0033829
Parent terms: is a acetylglucosaminyltransferase activity
Aspect: molecular function
Evidence codes: IBA biological aspect of ancestor; IDA direct assay; IEA electronic annotation; ISS sequence or structural similarity; TAS traceable author statement

Genes annotated directly (3):
- MFNG (MFNG O-fucosylpeptide 3-beta-N-acetylglucosaminyltransferase): enables, IDA PMID:10935626; IEA; ISS; IBA
- LFNG (LFNG O-fucosylpeptide 3-beta-N-acetylglucosaminyltransferase): enables, IDA PMID:10935626; TAS; IEA; ISS; 1 more
- RFNG (RFNG O-fucosylpeptide 3-beta-N-acetylglucosaminyltransferase): enables, IEA; ISS; IBA
